Mayaro virus envelope glycoprotein E2
Homo sapiens, Enrichr library Virus-Host PPI P-HIPSTer 2020

Set type: human proteins that interact, or are predicted to interact, with a virus or viral protein
Resource: http://phipster.org/

Genes (10):
- GRB2 (growth factor receptor bound protein 2)
- ITGA4 (integrin subunit alpha 4)
- STAT1 (signal transducer and activator of transcription 1)
- STAT3 (signal transducer and activator of transcription 3)
- YWHAB (tyrosine 3-monooxygenase/tryptophan 5-monooxygenase activation protein beta)
- YWHAE (tyrosine 3-monooxygenase/tryptophan 5-monooxygenase activation protein epsilon)
- YWHAG (tyrosine 3-monooxygenase/tryptophan 5-monooxygenase activation protein gamma)
- YWHAH (tyrosine 3-monooxygenase/tryptophan 5-monooxygenase activation protein eta)
- YWHAQ (tyrosine 3-monooxygenase/tryptophan 5-monooxygenase activation protein theta)
- YWHAZ (tyrosine 3-monooxygenase/tryptophan 5-monooxygenase activation protein zeta)
